diabetes mellitus pathway
Rattus norvegicus, Rat Genome Database Pathway Ontology annotations

A range of conditions with various manifestations associated with disruptions of several pathways, primarily those revolving around glucose homeostasis and insulin signaling. Organs and tissues affected include the kidney, eye, cardiovascular system and nerve tissue.

Identifier: PW:0000176
Synonyms: diabetes pathway
Parent terms: is a endocrine system disease pathway; is a glucose metabolism disease pathway
Child terms with annotated genes: type 2 diabetes mellitus pathway (48); type 1 diabetes mellitus pathway (67); maturity-onset diabetes of the young pathway (26); diabetes complication pathway (2)
Evidence codes: IDA direct assay; ISO sequence orthology

Genes annotated directly (2):
- Abcc8 (ATP binding cassette subfamily C member 8): IDA PMID:18025464
- Sod3 (superoxide dismutase 3): ISO PMID:12830380

Further genes annotated to more specific terms (132):
Adipoq, Akr1b1, Akt2, Alox15, Bhlha15, Cacna1a, Cacna1b, Cacna1c, Cacna1d, Cacna1e, Cacna1g, Cd28, Cd80, Cd86, Cpe, Fas, Faslg, Foxa2, Foxa3, Gad1, Gad2, Gck, Gzmb, Hes1, Hhex,
Hk1, Hk2, Hk3, Hnf1a, Hnf1b, Hnf4a, Hnf4g, Hspd1, Iapp, Ica1, Ifng, Ikbkb, Il12a, Il12b, Il1a, Il1b, Il2, Ins1, Ins2, Insr, Irs1, Irs2, Irs3, Irs4, Kcnj11,
Lta, Mafa, Mapk1, Mapk10, Mapk3, Mapk8, Mapk9, Mnx1, Mtor, Neurod1, Neurog3, Nkx2-2, Nkx6-1, Nr5a2, Onecut1, Pax4, Pax6, Pdx1, Pik3ca, Pik3cb, Pik3cd, Pik3r1, Pik3r2, Pik3r3, Pik3r5,
Pklr, Prf1, Prkcd, Prkce, Prkcz, Ptprn, Ptprn2, RT1-A1, RT1-A2, RT1-A3, RT1-Ba, RT1-Bb, RT1-CE1, RT1-CE10, RT1-CE11, RT1-CE12, RT1-CE13, RT1-CE14, RT1-CE15, RT1-CE16, RT1-CE2, RT1-CE3, RT1-CE4, RT1-CE5, RT1-CE7,
RT1-Cl, RT1-Da, RT1-Db1, RT1-DMa, RT1-DMb, RT1-DOa, RT1-DOb, RT1-Ha, RT1-M1-2, RT1-M1-4, RT1-M10-ps1, RT1-M2, RT1-M3-1, RT1-M4, RT1-M6-1, RT1-M6-2, RT1-N1, RT1-N2, RT1-N3, RT1-O1, RT1-S3, RT1-T18, RT1-T24-1, RT1-T24-4, Slc2a2,
Slc2a4, Socs1, Socs2, Socs3, Socs4, Spp1, Tnf
